Gene set: PMC6610624-41598 2019 45989 MOESM4 ESM.xlsx-PC Down-ARPC4
Species: Homo sapiens
Database: Enrichr library Rummagene signatures
Study: PMC6610624
Set type: gene sets mined from supplementary tables of open-access papers
Resource: https://rummagene.com/

Labelled down (63):
SH3BP2, PAX5, WASF2, MTSS1, SIDT2, FOXO4, PDE4DIP, CCND3, LYL1, GRAPL, HLA-DRB1, GRAP, CD19, PYHIN1, TRIM34, IRF5, USF2, HLA-DRB5, TNFSF12-TNFSF13, RTL1, HLA-DOB, CERS4, CD37, SYNPO, FGR,
STAT6, CSGALNACT1, GPD1L, TNFSF13, LAT2, SPIB, ELF4, INTS15, LIPA, SUSD5, SNX6, RIPOR1, TNFSF12, PLEKHA1, SLC15A3, TSPAN3, PTPRCAP, IRF8, HLA-DRB4, MS4A1, DENND5A, HLA-DRB3, UNKL, SMG1, FCGR2A,
HLA-DMB, CLIP2, MNDA, RASGRP2, PCDH9, CD72, FCMR, HHEX, PLEKHO1, BLK, PLCB2, PDLIM2, MFHAS1
